Gene list: GCM1 human tf ARCHS4 coexpression
Species: Homo sapiens
Database: Enrichr library ARCHS4 TFs Coexp
Set type: genes whose expression correlates most with the named gene across public RNA-seq samples
Resource: http://amp.pharm.mssm.edu/archs4

Genes (299):
ABC7-42418200C9.1 AC002429.5 AC004386.4 AC006509.7 AC008686.1 AC073055.2 AC073065.3 AC083899.1 AC091493.1 ADRB1 AFMID ALG14 ANKS4B APOBEC3D APOOL ARHGEF10 ARHGEF26 ARID3A ARIH1 ATAD3C BCDIN3D BCL10 BMPR1B BPNT1 BROX
BTBD7P1 BTN3A2 C10orf67 C1orf167 C2orf92 C4orf36 CA5A CACNA1A CADM1 CCBE1 CCNB3P1 CD47 CDIN1 CDKL1 CELF5 CEP41 CEP43 CFAP251 CHST5 CHST6 CICP27 CMB9-22P13.1 CNNM2 CNR2 COA8
COG8 COMMD4 CPEB1 CRIPT CSF2RA CTD-2062F14.2 CTD-2299E8.1 CTD-2521M24.4 CTSLP2 CYP27C1 DAW1 DCUN1D3 DNAJB5P1 DNASE1 DNMT3A DPP6 DPPA4 EEF1A1P31 EFR3B EMX2 ERCC4 FAAP24 FADS3 FAM124A FAM184B
FAM76A FBXL17 FBXO48 FEM1A FGF18 FKBP9P1 FOXD2 FOXP1 GBP1P1 GDPGP1 GJD2 GMFB GPATCH2 GPLD1 GPM6A GPR35 GPR85 GTF2H5 H4C15 HEPACAM HMGN1P14 HNRNPA1P40 HNRNPA1P54 HS3ST1 HTATSF1P1
IBA57 IL6STP1 IRF2BPL ITPRIPL1 KB-1980E6.2 KCNJ15 KCNJ2 KCNJ3 KCTD19 KIAA1210 KLLN LIN52 LIPH LLNLF-187D8.1 LPIN3 LRRC37A LRRC69 LRRC74B LRTM1 LYPD4 MARCKSL1P2 MARVELD2 MARVELD3 MAS1 ME2
MEMO1 METTL2A MIA2 MIX23 MIXL1 MLLT3 MMAB MMACHC MOGAT3 MORN3 MRPS23 MS4A2 MTHFD2P1 MYO10 MYO15A MYO3B NABP1 NDUFV3 NEK8 NEUROD1 NIFKP4 NOCT NOG NOX4 NPFFR1
NTNG1 NUBPL NUGGC OSBPL6 PAQR7 PCDHB1 PCNX2 PDE11A PDGFA PDZD7 PGBD4 PIAS2 PIGX PITX1 PLAG1 PLD5 PLEKHA3 POU2F3 PPARA PPIL6 PPM1N PTGIR RAB12 RAD52 RBM22P2
RHD RHOXF2B RIC3 RILPL1 RIPPLY3 RNASEH2B RNF122 RNF150 RP1-296G17.3 RP1-34L19.1 RP11-111M22.2 RP11-113I24.1 RP11-154D6.2 RP11-15G8.1 RP11-179A10.2 RP11-229P13.2 RP11-24B13.2 RP11-290O12.1 RP11-307A17.2 RP11-324H7.1 RP11-350G24.2 RP11-354K4.1 RP11-358L22.2 RP11-43P5.1 RP11-473P24.2
RP11-484L7.1 RP11-503N18.5 RP11-617J18.1 RP11-628J14.1 RP11-820K3.2 RP11-93O17.2 RP3-455H14.1 RP4-569D19.5 RP5-928E24.4 RPGRIP1 RPS2P45 RPS3AP46 RPS6KA6 RPSAP48 RSKR RSRC1 RTL1 RUFY2 SCAND2P SCIN SCLY SCRG1 SCUBE1 SCYL3 SDC3
SENP2 SENP5 SERAC1 SFI1 SHOX SIX3 SLC25A45 SLC60A2P1 SLITRK2 SLITRK4 SLITRK5 SNRPD1 SNX22 SPATA17 SPATA4 SRGAP1 SSH1 STK33P1 STPG1 SULT1A1 SUZ12P1 SYCP3 SYT12 TFAP4 TIMM50
TLCD2 TMEM213 TMEM68 TNFSF13B TRIM41 TRIM72 TRIM73 TRIML1 TRIML2 TSLIG1 TTC28 TTC39C TTL U2AF1L4 UBTFL11 UBTFL9 USF1 USP27X VDAC1P11 VDAC1P8 VRK3 WIPF3 YIPF4 Z97634.3 ZBTB8A
ZBTB8B ZC2HC1C ZC3H8 ZNF200 ZNF26 ZNF268 ZNF320 ZNF333 ZNF397 ZNF414 ZNF493 ZNF527 ZNF557 ZNF578 ZNF66 ZNF688 ZNF70 ZNF891 ZNF969P ZNF99 ZNG1E ZNHIT1 ZSWIM1 ZYG11A
